Set: TG(16:0/22:4(7Z,10Z,13Z,16Z)/20:3n6)
Species: Homo sapiens
Database: Harmonizome dataset HMDB Metabolites of Enzymes
Link: http://www.hmdb.ca/metabolites/HMDB44433
Set type: metabolite
Association: protein-metabolite associations by manual literature curation
Measurement: association by literature curation

Genes (34):
- PNLIPRP2 (pancreatic lipase related protein 2 (gene/pseudogene))
- DGAT1 (diacylglycerol O-acyltransferase 1)
- CD36 (CD36 molecule (CD36 blood group))
- CPT2 (carnitine palmitoyltransferase 2)
- LIPC (lipase C, hepatic type)
- CETP (cholesteryl ester transfer protein)
- SLC27A1 (solute carrier family 27 member 1)
- APOC3 (apolipoprotein C3)
- PNLIP (pancreatic lipase)
- APOE (apolipoprotein E)
- LIPF (lipase F, gastric type)
- CEL (carboxyl ester lipase)
- P4HB (prolyl 4-hydroxylase subunit beta)
- LPL (lipoprotein lipase)
- CPT1A (carnitine palmitoyltransferase 1A)
- MOGAT1 (monoacylglycerol O-acyltransferase 1)
- APOB (apolipoprotein B)
- LIPE (lipase E, hormone sensitive type)
- APOA5 (apolipoprotein A5)
- LIPG (lipase G, endothelial type)
- PLB1 (phospholipase B1)
- APOA4 (apolipoprotein A4)
- PNPLA4 (patatin like domain 4, phospholipase and triacylglycerol lipase)
- DGAT2 (diacylglycerol O-acyltransferase 2)
- APOA1 (apolipoprotein A1)
- MOGAT2 (monoacylglycerol O-acyltransferase 2)
- CES1 (carboxylesterase 1)
- MGLL (monoglyceride lipase)
- LIPA (lipase A, lysosomal acid type)
- MTTP (microsomal triglyceride transfer protein)
- PNPLA3 (patatin like domain 3, 1-acylglycerol-3-phosphate O-acyltransferase)
- PNLIPRP1 (pancreatic lipase related protein 1)
- MOGAT3 (monoacylglycerol O-acyltransferase 3)
- CPT1B (carnitine palmitoyltransferase 1B)
